Organism: Homo sapiens
Source: TFLink, small- and large-scale evidence (part 3 of 4)

Targets, continued:
CLVS2, VIRMA, LYRM4, FASTKD2, C11orf96, CHI3L2, ANAPC2, COASY, SOCS1, APMAP, REV3L, FEM1A, ADCY4, PCOLCE2, TOX2, ST8SIA1, RIDA, FAM199X, ANKRD29, VPS37A, HFE, ZNF688, SYNPO2, CYB561A3, SH3RF1,
CXCL1, TNS2, TCF4, NEDD4, MFSD2B, NLGN1, SGTB, CD59, EXTL3, PPFIA1, CEP104, LSM10, ALOX12B, GOSR2, ZFP2, EXOC7, STIMATE-MUSTN1, HGH1, SACK1G, PNPLA3, ZNF521, YWHAE, FGF2, CKAP5, ENO2,
MRPS27, MEIKIN, MZT1, PRC1, BTBD19, TRAJ59, NUBPL, UBN2, PPP1R16A, RRP12, CTSH, RPAP3, SFXN3, TMPRSS2, TMEM178B, AVL9, CSGALNACT1, ERO1A, MAN2A2, CLCN7, STEAP1, FANCM, RPL19, ELP3, DST,
WDR74, KLK13, CDO1, CPSF1, MARS1, CFAP221, YIPF6, MALRD1, NFAT5, PRDX3, GLI4, EDC4, VPS29, IPO11, TCP11L1, INO80E, ATP5PF, TPRG1L, NCOA1, C17orf67, AGGF1, CDK11B, MRPS9, SH3D19, BCAS3,
ZNF419, NUDT12, IMP3, KLHL5, VPS26B, SEC11C, MAP1A, SMG8, DLD, RTL8B, TMEM186, CCNA1, KLF4, PMS2, HOGA1, PYDC1, GNB1, UFD1, HNRNPF, IRX1, BMP2K, SAMD14, TMEM221, ADSS2, WDR18,
MYC, NRDC, RBM23, DIAPH3, DPYSL3, DNM1, FKRP, RERG, RC3H1, PTPRN2, SIX2, WASHC2C, SPDYC, CEP72, FZD9, DOCK1, THAP5, AK9, TEDC2, LGI1, FBXO7, ANXA3, NUP188, AK4, WHR1,
RNASEK, FDX2, KLHL24, TIMP1, FOXA2, PTMA, TMEM161A, PMPCA, PTHLH, MSL2, PKN3, NKAIN1, MAMSTR, RNF44, TFAP4, BTG4, HAT1, LST1, SLC27A4, TRIM67, NSMAF, XPO6, ZNF562, GYS1, IRAK1BP1,
ARRB1, DOK6, EVC, ACAA2, DNAJC13, ATP5MC3, C4orf33, NEIL2, NKTR, TRIM9, ANTKMT, TMEM248, UBXN8, CLDN3, CCDC28A, HYLS1, SNX11, YEATS4, MTHFD2, USP14, CSNK1G2, ARHGDIA, IPCEF1, EXOSC4, TMEM164,
STRIP2, DYNC2I2, SENP7, MPND, FNIP1, PDGFB, CTBP2, FLT4, STRN, SHPRH, CDK5R1, HEXIM1, SOHLH2, ACOT13, UTP25, COA1, MARK4, ROCK2, SEMA4F, TRADD, ZNF670, DNAH12, DHODH, ATF7IP2, PNKP,
ETFB, MID1, UBXN1, ANKRD13D, AQP3, CEP63, RHPN1, TCTN1, SLC33A1, BBOF1, NOTUM, COA4, KTI12, ADGRE2, MYO3A, ZC3H7B, NPL, TP53, GPBAR1, POP7, RPL21, ENDOD1, MRPL34, GRK3, FEZF1,
PDE4A, CRACR2A, TFRC, WIPI1, PTAR1, DENR, ATP6V1F, SLC25A48, ZNF583, PTGER2, REEP3, CD48, QTMAN, MEIS1, RNF19B, FSD1, TMEM144, RUVBL1, GSTZ1, CEP43, DDX10, SYPL2, SCAPER, ESYT3, CYB561D2,
AKTIP, MAN1A1, NUP62CL, GPATCH3, PNOC, SIAH1, CNIH1, CRYBB1, BRD2, STK38L, HBP1, WNT1, MAPK10, PLD3, CCDC6, DDR1, H2AC12, TCEA3, KIF5A, FYRD1, RPA2, TMEM192, PGA3, PCDH8, NRP2,
DCAF8, EFNA4, ZMIZ1, TBX20, LIMD2, SUMO2, SH3BGR, SRSF10, SAE1, NPTXR, LMO3, ALOX12, CCDC178, SLFN11, ODR4, SELENOP, PGGHG, DNAH6, ZNF181, IPO13, COPZ2, ZNF483, ZDHHC23, DLAT, MRPL47,
ATP2C1, HAUS2, FRMD6, DCDC2B, WNK1, NDUFB9, RNF123, TTI1, EML4, CLK3, ATXN2L, RALGPS1, EHD2, FTO, DNAJC1, PFKFB3, ZNRD2, CEP89, HNRNPL, TFPT, NR4A3, DPYSL5, IL17D, PPRC1, MAT1A,
USF3, KCNIP1, KLHL28, IFT88, HOXB9, NDUFA5, PTGFRN, EGFLAM, MFAP3, ACAA1, C1orf35, LYRM2, RPL35A, PRDM9, TTLL4, DPM1, APIP, PSRC1, KMT2A, VAV3, DDX55, RNF220, SLC40A1, SLC25A19, CPEB3,
PPME1, VDAC2, IMMP2L, MED13L, SSH1, ZNF625, NOPCHAP1, SLC16A7, SLC25A37, NFKBIE, CLEC9A, ZNF69, MROH1, COPE, RRAGC, ZNHIT1, BAD, ECM1, GAB2, CTCFL, VPS9D1, TNFRSF1B, AHCTF1, PPP1CA, PCOLCE,
PLXDC1, PIN1, BROX, BRD8, PTCD3, B3GAT3, MXI1, TMEM198, PET117, MPZL3, HSPA1L, COQ5, PPP1R1C, TCP10L, ABCB4, SLC25A5, YIF1A, NINL, VASP, PHLPP2, ANKRD13C-DT, NKIRAS2, CENPA, CFAP99, DHX37,
SPON2, ABCD1, IRAK1, DUSP15, ARG2, LSM6, ACTN3, HNRNPA2B1, TADA1, VPS45, LMF2, NOL12, ZNF654, EEFSEC, PJA2, TTLL3, KLHL21, RPL35, SART3, MRPL13, PECR, UBA6, ARIH2OS, ZNF780A, VSIG10L,
TRAPPC12, FAM228B, TRIM21, ALDH16A1, WDR43, SPAG5, ADH5, NFKB1, WDR70, TRUB1, SRP19, MYL6B, ZNF579, MYO15B, NTNG1, ESYT2, ZNF317, KCNIP2, NOP2, ZBTB22, COX6B1, RGS2, POC1B, C5orf24, CREBL2,
VSIG8, SLC39A8, FLCN, PON2, PREPL, SSC4D, MAFB, TRMT10B, DCP1A, ZNF737, TDRD1, SPNS1, SPR, TLNRD1, TSEN2, RPS11, GLRX5, GLT1D1, NDUFAF8, NCKIPSD, HSBP1, APOO, MBTD1, CRTC2, PFKFB4,
PLD2, JTB, DDRGK1, NEK2, MPPED2, TSPYL1, ZNF34, KRR1, RBM28, TIPRL, RNF14, TOPBP1, GSDMD, MAGI1, EEF1A1, ZNF783, GHITM, CREB3, PDHX, ELL, FAM156A, TIMM9, CCDC25, FBXO33, TNFRSF10C,
FGF12, RBM4B, C2orf76, IQGAP3, RIOK1, CAMSAP1, ELK3, ZNF678, TTC31, PPP1CB, FPGT, RNF32, CCDC88C, AHSG, HERC5, C21orf91, C9orf78, INO80, KIAA1210, LBH, SPECC1, MTARC2, CYP21A2, MEX3D, SOCS2,
CEP120, DIPK2A, SLC25A11, MIF, LAMC2, ANKRD34A, ZNF343, NUDT9, TMEM126A, HBG1, TLN1, ZSCAN26, ZBED8L, SPG7, PIGP, GPNMB, TNIP2, MBNL1, LUC7L3, DNAJC9, TRAM2, SLX4IP, GPD1L, ZDHHC14, ARPC1B,
HEATR6, RGS7, METTL1, CARF, PTPN4, GNS, MON1B, AZIN2, SEH1L, CAMKK2, CRTAP, ELL3, EI24, KLRG2, CNNM4, ACO1, FKBP9, CPSF4L, NDUFA2, RAPGEF1, METTL8, FBXO6, SULT1A1, ANKRD6, ITGB2,
TIMM17B, CAPRIN1, NEDD8-MDP1, CKAP2, FUZ, WDSUB1, GCN1, WDR47, JPT1, TRIM65, EXOSC2, KCNMB3, PARN, PERP, POMGNT1, PEMT, CCDC102B, CKAP2L, AP3S1, IDH3A, CCP110, WNT4, ELK4, AMZ1, PSMB7,
CELF6, MXRA7, PJVK, PI4KA, ADAM32, C6orf52, SENP2, SH2D6, HCFC1, CREBBP, SIGIRR, ZNF587B, ATP6AP1L, CCDC159, NDRG1, IER3IP1, DIAPH2, SLC38A2, RPS15, OSBP, CNN2, CIMIP6, RPL18A, DOK1, SEC62,
RAB40B, HEPHL1, USP34, NPBWR2, SWSAP1, DAPK2, ZNF114, LMLN, WARS2, TRIOBP, CD99L2, ZDHHC4, IGF2BP3, CSTPP1, RTN4, CCAR2, ADAM28, TTC17, NRN1, USP18, IRS2, NOP16, SLC22A31, TBC1D10A, SLC41A3,
CD247, ARFIP2, ANXA5, CISH, RRP8, LIMCH1, ALAS2, TBC1D19, ADAT1, SSBP4, ARHGEF11, FOXD1, SLC30A7, FDFT1, ACTL6A, BTN3A3, PUS1, MAD2L1, PTGER4, ELOVL3, ACTR2, PTP4A2, BMP8A, ACOT1, ZC3H18,
CELSR1, SMAD1, UGT8, ANKIB1, CAVIN3, SRSF12, FAN1, ZEB2, TFDP1, LPCAT4, GATAD1, MLLT6, DYNLT2B, GCA, PDE11A, YPEL1, ATP8B2, CCDC38, TMEM165, MRPL36, ALDH4A1, POLR3D, TP53INP1, FRAT2, DAO,
RFX5, MUL1, PABIR1, CYP4F11, PRMT6, PUS3, IL18R1, ANAPC11, LMAN2, KIFC1, MGST3, MRM1, H2BC15, ZNF300, TYW5, MIIP, NSRP1, GCHFR, ZNF507, PPM1B, CTDP1, NELFE, FAM151B, RPIA, PREP,
LEPR, DLL1, TMTC3, CHERP, C9orf43, CEP112, OLIG1, GLUL, KIDINS220, VGF, RHOQ, ZNF692, DDIT4, PPM1M, SEPTIN11, CDC37L1, ANKRD7, PHACTR1, ZC3HAV1L, GNA13, RFX1, GOT1, LARP1, MMP26, ZNF211,
FCRL1, CDC25B, ATP5F1E, RGS9BP, GPR63, GPS2, COA3, SLC35C1, SURF4, UBXN10, MCMBP, TUBB2A, FAAH, ZKSCAN2, TRAP1, C19orf33, ENTR1, ZBTB34, MTHFD1L, ERRFI1, PVR, KCND3, DDX1, TENT5B, TERB1,
ZNF136, MFSD6L, ACTR6, DVL3, C19orf48P, METTL22, ZNF528, RHEX, PSMG1, HIVEP2, TENT4B, TMEM69, IPMK, TESC, DHX33, ERMARD, SLC38A1, ERV3-1, MYB, OSBPL11, LRP5L, SATB1, POLR3G, LGALS3BP, ALAS1,
SAT2, LIPE, USHBP1, PRR12, HDGF, RELN, EIF3G, CFL2, HSP90AA1, MAP3K9, THNSL2, ZC3H13, SLC17A7, DNAH10, ATP6V0B, COLGALT1, HBEGF, CCDC87, ARF4, BORCS5, GCKR, ZC3H15, RAN, EPHA4, MARCHF2,
DNAJC2, MTRR, RSRP1, SCARA3, SPTAN1, DENND2A, ZSCAN32, VSTM4, PNLIPRP1, CATSPERT, PAK2, SNRNP48, DHRS12, VTI1B, ADCK2, SRSF2, CDH1, FAM241B, SELENON, RPA1, VARS2, ZDHHC12, HSPH1, ZNF571, CRCP,
RAP2B, ZDHHC2, DGCR6L, GOLGA7, ZSCAN5A, DHRS7B, ASAH1, RBM3, DAAM2, SLC75A1, DMBT1, PSMG2, ZNF234, TTBK1, SLFN5, TMEM51, NDUFB5, DUSP22, SORT1, STX1B, PTPN1, SNX27, MLPH, TBL2, SPRED1,
ACTR3, NFIA, SDCBP2, NR1H3, PRRC2C, RWDD2A, TSEN34, MAPDA, UST, SLC4A4, MRPL14, MRPS35, ZNF763, IGFBP7, GRIK5, CFAP410, KLHL6, MATN2, LPGAT1, B4GALNT1, GADD45GIP1, GPHN, BORA, R3HDM1, TNFRSF10B,
NTMT1, ADAM23, METTL3, TRAIP, FST, BCL11B, CDCA8, NKD1, TACC1, WDR11, EIF2S2, NPR3, ECHS1, NTN3, DOCK4, PCDHGB3, MYH10, ATP5MG, MRPL18, LARP1B, DICER1, AKNA, TAP2, CASP8, PASK,
H2AJ, PRDM5, FGFR1, STK24, GOLPH3, DHX58, NIPAL3, SKIC3, PIERCE1, B4GALT7, CREB1, MVK, NR1D2, C1orf198, FANCA, PELP1, HAS3, C17orf100, CDC42EP2, CCDC106, SNRPB2, DKFZp313A047, INSYN2A, USP7, CIP2A,
PIAS1, SUV39H1, NOS3, EXO5, B3GALT6, SEMA4C, CYP27B1, ABCB8, SCRN1, CDS1, MAD1L1, LDHC, CCDC22, GRIA2, PHYH, FNBP1, UNC45A, CHRNA6, AHDC1, FTSJ3, TMEM267, SCYL2, CTF1, PXYLP1, TAF8,
SACK1B, TMEM238, DNAAF6, HECW2, VCF2, GPR27, NR2C2, JAG1, PPM1L, RAB37, FAM187A, CALM2, YIPF4, ZCCHC8, HOXD9, ZNF326, ANKS1B, ABTB3, BMERB1, SYT5, ZMYND8, HDLBP, MZT2A, S100A4, DYRK2,
RIMS3, UBE2D3, DEPDC1B, GDI2, MRGBP, FUT4, DGKE, RAB4A, PPP2R3A, ATF4, RALB, TRPS1, TSN, DCAF10, ORC1, TTC6, RXYLT1, THEM5, ZFP62, GDPGP1, GRPEL1, LMF1, C6orf141, ZNF133, KLHL36,
TSHR, LRRC56, THSD8, UBE2B, ADIRF, PSMD7, ERBIN, PNPLA7, OSBPL10, PITHD1, TYW3, DNAH11, ARPC2, KCNC3, RBM42, DOK3, ARPC4-TTLL3, NOD2, OXA1L, CALHM2, FUNDC2, GHDC, PPP4R3A, LONRF3, RANBP2,
SOS1, DNM3, IP6K2, HCST, DEDD, FPR2, CCDC174, ICE2, TARS1, ALDH2, HIC1, SKOR1, EXTL2, DGUOK, XRCC3, TMEM266, TBCC, KIFC3, SPRY2, MAP3K14, ZNF652, MRPL19, NOC3L, COX20, BRI3,
NIPBL, PGS1, CYBC1, FKBP3, L3MBTL1, ROCK1, E2F3, CAB39, NAB2, BPNT1, MATR3, BCL2L1, HSD3B7, SYNC, LHX4, NIBAN1, SLC37A2, CATSPERE, ELFN2, HEYL, TACO1, LARGE2, SMIM3, RER1, SSR4,
THUMPD2, GALNT10, PSMC1, COG1, MCM2, SH2B1, CLUH, AKIP1, NKAIN2, CTC1, CCDC88B, UBE2F-SCLY, ECEL1, APH1B, INHA, KDM5C, SNRPD1, RELL1, CACHD1, BBS5, MCM7, CEBPZOS, MAPK8, MPIG6B, KICS2,
FOXN3, DNM2, ZNF329, DPY19L4, CLTC, NFS1, SH2D4B, H4C1, TRIP12, SPOPL, PRKD3, USP53, NPAS2, ZNF669, CUX1, KLK2, ELP4, PGGT1B, MRNIP, OSGEPL1, CCDC86, CCDC126, PRR5L, MNS1, XG,
NRXN3, PLA2G12A, TAOK1, INPP5D, TRIAP1, SLC16A3, PTOV1, TMEM185A, HNRNPLL, PGLS, LRRC75A, GSTO2, GANC, TSNAX, PIM1, FBXO8, FTCD, PLEKHA3, TMEM185B, BICD2, DHX16, RNF216, NME2, SPC25, UTP15,
NDUFB11, ELF5, EVPL, LOXL2, TTK, TBXA2R, POLB, NATD1, CDK5RAP2, EPRS1, SNAPC3, HAUS8, ZNF311, DPH6, WRAP53, CHCHD1, CENPC, CNIH4, DNMT3B, GPR158, ACAD10, ZNF841, FGF9, SLC43A2, ZNRF2,
OTX1, RNF115, MCPH1, CXorf38, METTL13, PITPNM2, GCH1, ORC6, SEC14L4, ZNF641, MAP1B, NRM, MBOAT7, PTPN14, ZGPAT, ASXL3, ALOX5AP, DOCK9, CRTC1, P4HA2, APOLD1, USH1G, BCAS1, NDUFS2, ST3GAL6,
EIF3J, DACT1, NOL3, POLR2L, BAZ2A, WDR26, TYK2, ST13, ATP6AP2, FBH1, MICB, EXT1, ESPNL, ARMC9, RABEP2, GPSM3, TRIM66, FCHSD1, TMEM205, PHF19, CDCA7L, GPAA1, TAX1BP1, ABT1, CENPH,
INSR, UQCC6, VMAC, OR8B4, CEP68, PSCA, SNTB2, AXIN1, UBALD2, H1-3, PSME1, AGAP3, DNAJB11, VMA21, MTLN, WDTC1, TMED3, SDF2, TMEM131, IPO8, ZNF70, LTBR, KRTCAP2, FKBP15, CRIP1,
TULP2, CAPZB, ZSCAN12, RBM12, PHACTR4, NUMA1, DAPK3, ZNF782, SNX10, SNAPC2, ANO10, ZNF84, TOP3B, WWTR1, ACOT11, C20orf204, PPP1R9B, PUM1, FER, CCDC47, POLD2, USP46, TNFAIP1, DCLK2, TEDC1,
THSD7B, GALNT11, PPP1CC, UQCC1, ZNF594, CACUL1, YIPF1, RNPS1, ZNF771, GLCCI1, PRPF38B, PRDM1, CAST, ERP44, TTC39A, OGG1, S100A6, SPTLC1, RBP1, ACVR1B, NEDD8, CELF1, TRA2A, ASXL2, TSACC,
DLG2, TMEM128, GIGYF2, RHOF, TRAF6, FKBP8, ANK3, SLC35G6, TANC1, QRFPR, GLIPR2, ITPR3, CELF4, EHD1, EXD2, NFIX, MLST8, PGC, DSG2, CRYBA2, PGM1, CWC27, EYA4, TXNRD3, PLPPR3,
MFN1, RTN1, ATR, TTBK2, CNOT2, SLC66A2, RNPEPL1, APOBEC3D, TGM5, ISCA1, SLC15A4, C2CD2, MIEF1, RPN1, USP47, MTPN, XKR9, STRN4, ZNF286B, SLC2A4, DDIT3, LAMP3, COP1, SRSF1, SYNGR3,
LSP1, ZDHHC3, RUFY2, CPSF2, ZMYM4, RPL10, CBARP, ABCA2, MAP3K21, CREB3L4, ZNF440, PIGX, KAT2A, CPNE9, TXLNG, FBXL16, FBXO25, ENTPD5, RBM48, RMC1, MPI, NARS1, CDC42, MUS81, C5orf63,
TCTA, SLAMF8, MMACHC, RYR2, GLDN, MRTFB, DMRTA2, KDM6A, KCTD16, KCNJ2, WDR36, LRIG1, BMPR2, CILP2, ARHGEF16, WSB1, ERO1B, CD81, CD46, EP400P1, C11orf98, MSX1, TDO2, RPS10-NUDT3, UBR3,
ARAP1, PPP2R1A, ZNF250, HHEX, ABCD3, CDH3, CLPTM1L, POU4F1, UBB, FRMPD2, SFT2D3, GYG1, USP12, LONP2, PLAGL2, SEC14L5, FASTKD3, ATP5IF1, UTP20, HNRNPH2, NAF1, MPHOSPH6, GSR, CIT, TMEM140,
MINDY4B, KIF16B, MDM4, SLC25A44, TBC1D14, SSNA1, TMEM70, INO80B-WBP1, TUBA1A, ZNF706, MRE11, ELOVL5, F11, TSG101, RAPGEF2, AGRN, BTAF1, P3H4, NELFB, MAPKAPK3, CCDC24, ANKK1, PTTG1, RWDD3, ZNF397,
MKLN1, IRF5, TMEM220, XTBD1, ZNF668, LCE1C, ZNF746, SNRPC, BSDC1, CD320, METTL25B, ABHD12, PFDN4, CCM2, KIF27, PDK1, LMBRD2, URM1, PRPF19, PURA, METTL17, RPL22L1, CANX, SLC29A2, UFM1,
ZSCAN21, POLQ, MB, PSMD13, GAREM2, MRPL27, PPP6R3, YIPF7, FAM120C, SEC23A, SNAI2, SLC30A9, ARK2N, PLBD1, SET, PROS1, ZMIZ2, NKX2-5, PPIL6, NARS2, DNAI4, HDX, LRRC59, MYO18A, RBL2,
ZNF337, DNAJA2, NLRX1, DMC1, LRPPRC, TGIF2, LAD1, IDH2, GPT2, ZFP3, RAB25, LY6E, IL6ST, CR1, SLC60A1, GABPB1, RPN2, CDC42BPB, LIMD1, TRAK1, MAFK, GALE, TRIM46, TSLIG2, ZFHX3,
PRKCQ, NAA35, CAPN7, CSTF3, IDNK, CARMIL1, TMEM203, CIAO2B, LYPLA1, DCUN1D4, ESCO2, PPP1R3B, EGR3, TRGV8, LTC4S, CCER1, EMC4, PEDS1, ZNF630, NDUFB2, SRD5A3, RGS13, HOXA6, TCEAL8, CD8A,
EPB41L4A, PIGK, COPS7A, EMX2, GLTP, GAS1, PCNX2, ADPGK, DCTN4, STMN3, AGAP2, SCN8A, WDR75, BTBD10, MEX3C, USP1, SF3B2, CACNA1D, STPG2, SRRT, TMIGD3, CAV1, SMIM7, SYP, XPO7,
SLC19A3, ACP6, STEAP3, RPL17, HHAT, SYNJ2, MORC2, RRAS, COG8, CBL, UBE2L3, SHROOM2, RUNDC3B, CLEC3A, ACAD11, MSH3, TGFA, KIF1A, SPMIP5, ZNF442, XPR1, ELP6, ZNF19, ABHD3, CASKIN2,
BAG2, NEK3, MRPS15, C9orf50, TMEM11, TWF1, RIMS1, OBSL1, S100A14, TERF2, ANAPC1, CD151, NAA50, SLC11A2, CDC123, CLDN7, CLK1, TAPBPL, IL4I1, ZNF431, IL12B, PIGO, BIVM, CBLL1, ARHGAP15,
EGFR, PIAS2, INO80B, BRCC3, IFI27, GABRE, POMT1, USP28, COX15, PSMG4, TNFRSF19, SRGAP3, MTCP1, ZRANB3, RELL2, SLC10A3, ANKRD40, PAM, MAMLD1, MKI67, STING1, NCF4, SASS6, EQTN, ZNF773,
FAM3D, MYOD1, ZNF700, AP2A1, SLC39A4, ZNF738, TXNDC16, RPRD2, MICAL1, ANKRD26, COG6, SARAF, LRIG2, DRC1, TRIB2, INPP4B, ZNF554, DNTT, TIMM23B, ACBD6, RFPL2, PCMTD1, MIS18A, FNTB, KRAS,
ZNF335, SUZ12, CLDN11, LZIC, ATP5MF-PTCD1, COMMD10, SIGMAR1, RANBP1, HILPDA, LNP1, RCCD1, PARD6A, RETREG2, DMWD, TBK1, ARAP2, SLC20A2, PRPSAP2, PM20D2, YPEL3, TTC16, SFXN2, UQCRC1, GRK4, ZSCAN29,
CUL2, TLK1, PARP4, C14orf93, NPIPB2, CALM3, BAG3, PRSS23, PPP1R12A, CCN2, AXL, ORC3, METTL5, PLEKHH2, ARHGEF39, ARMC5, CRY2, GHR, MAP3K19, PRRC1, PGAP1, SERP2, HNF4G, HBG2, C8orf88,
VSTM2L, FAHD2B, PPP1R18, SEC61A2, TMEM184C, UNC50, SPOUT1, ALG10B, LSM3, NMNAT1, DNAJC16, SPACA9, AKAP13, DYNLL1, PDIK1L, LYN, PNPO, UBXN7, INTS9, UBE2QL1, PSMD1, LRRC42, SLC6A8, TNRC6C, NUCB2,
AREL1, ATP6V1G1, SH2D3C, NDUFV1, TSPAN9, IMPA1, SLC35A4, CTSL, PHGDH, ANKRD31, CCDC14, TREX1, CYP2C18, ECE2, TM9SF3, CUEDC2, NFAM1, EPCAM, TBC1D30, ZPR1, SMIM1, CFAP299, GON7, ANXA6, ZNF726,
PARP10, NFKBIZ, IGHE, RIOK3, E2F1, ADO, TOMM40, ACBD3, IFNAR2, CALY, ARIH1, SAP30L, SLC2A9, ZNF7, TMEM25, ANTXR2, PGM3, ZNF138, DNAAF10, ODAD3, PPP1R11, H1-5, VAMP3, TRIM14, ARHGEF33,
THNSL1, PCF11, DNAJC21, MSRB1, TIGD5, SKIDA1, FLOT1, SPESP1, H2AX, TMEM47, SIN3B, CDC42EP4, TMEM143, BRAP, NEK4, FZD4, IRS1, SLC8B1, ACSF3, GSTM4, ZNF451, MIER3, CCNT1, NME1, ARPC3,
GNAT2, SIPA1L1, FCRLB, JMJD8, SREK1IP1, KCNMB4, ALKBH6, KIF5B, PALM2AKAP2, RRAGB, SOX9, OARD1, GOLT1B, SMC4, HUS1, ZNF511, SFXN4, C1RL, SPTLC2, PLPPR2, UBTD1, MTMR10, GPN2, PIP4P1, ZNF709,
PAICS, WBP2NL, EID3, TK2, IDH3B, CSE1L, CASK, KIFAP3, H1-1, MBD1, SLC25A46, SYNGR2, ERCC4, TNFRSF10A, PTP4A3, TJAP1, SUGP1, ZNF747, KIF18B, ZNF587, NUBP2, ASTN2, FHL3, OVOL1, HMGXB3,
GRHL1, MYCBP2, INKA1, RP2, RADIL, SMCR8, NADSYN1, HERPUD1, RFC5, HDAC4, SPINK4, AMZ2, ITPKA, HYAL3, UBE2G1, DUT, DUS3L, ZW10, NPC2, FILIP1L, ZNF846, CTSC, C8orf58, MCOLN2, NGLY1,
FBXL19, RAB11FIP4, USP9X, SEMA5B, POGLUT3, SPN, ZNF596, PMVK, NASP, ZNF302, TTC7A, SLC67A1, HMG20B, TMEM167A, KIF26A, STIMATE, SEM1, SCRN3, SGF29, DEUP1, ADCY7, CALM1, ZNF600, ATRIP, PRMT3,
PYURF, MAP3K4, PENK, ITGAM, RPL34, LRCH1, HDAC6, TRIM33, RPL10A, MTF1, TIGD1, HARS2, THAP4, POLE3, PSMD11, JRK, RARG, BST2, NEMP1, HELZ, PELI1, EPB41L5, GCDH, SUSD5, ZNF345,
COG7, MGA, EGFL7, NAAA, AP3S2, UQCR11, ARHGAP27, EPN1, RFESD, H2BC11, RASIP1, MX2, TRABD, CNRIP1, UBFD1, EML5, EVI5, RAB2A, ID3, CAP1, ADCY9, SLC35G1, PPEF1, MARCKS, ATP2A2,
SHQ1, ABCC11, NOC4L, VIPR1, ARL4A, HS6ST3, ABRAXAS2, BRF2, RBPMS2, NFE2, WASL, RALGAPB, SLC12A5, RPL41, ASB7, HS1BP3, RALGPS2, RNF8, GABRB2, XRCC6, CYP27A1, GMEB1, NAA15, ZNF98, VANGL2,
HOXB7, MICOS10-NBL1, MYO1E, NUMBL, NAGA, MRPL4, TBC1D25, TTC9C, PADI4, PTPRU, CHCHD5, TLE3, HOXA4, PRR14, KIF20A, TUBA4A, SBNO1, SPATA2L, KLHL20, ZCCHC7, SBNO2, CASP6, DEPDC1, LEF1, DDB1,
SELPLG, HACD2, BLTP3B, EEF2K, IGFBP3, ELK1, IGF2, ATXN7L3B, MRPL9, S100A10, CATSPERG, CZIB, RBIS, VPS52, HMGA1, INPPL1, BLTP3A, TLR1, MAN1C1, KDM8, CD86, VPS4A, NAA60, EREG, MAN2B2,
BECN1, ROBO3, PGBD1, TMEM105, SCRT1, SMAD7, PEA15, ZNF564, CCDC163, PLTP, TMX2, CDK5, CTNNBL1, FAIM, PARPBP, BET1, IFT70B, TYSND1, NIPSNAP2, CCDC66, IFT122, ZNF24, C1orf122, IDUA, POLR2I,
TNFRSF1A, SLC22A16, RNF2, YAP1, PAX1, TMC7, KCTD6, CIZ1, ATP6V0D1, PARP1, SPIN4, ASAP2, PLEKHG4, ADGRE5, C12orf56, ZNF675, EME1, GRIN2D, SFXN1, SRRM1, SLX4, LINS1, ACHE, IRF7, RAB5A,
MINDY3, RPS13, FCHO1, LIAS, SLC29A3, DYNC1LI1, CDK16, COX6A2, FKBP10, ZNF582, PKD2, RALBP1, EBNA1BP2, DDX24, POLR2G, GPR137, KRCC1, ZNF160, ACOX3, QARS1, NCAPD2, AMER1, CEP44, ANKLE2, LEMD3,
FLT3, PLIN2, DENND5A, RCBTB2, CENPL, ICE1, MATCAP2, TBC1D16, GPLD1, CEBPZ, TBC1D8, PPFIA4, HOXB4, SENP8, HLA-F, ZFP41, NUP93, MDGA2, AGFG1, FJX1, GPSM2, SRSF5, A1BG, DDX19B, ZNF682,
PFKFB2, SBK3, SRSF7, CASZ1, POLR2C, UGGT1, NYAP1, NSUN3, KRTCAP3, NLRC5, PPP4R1, RETSAT, RANBP6, VPS33A, ATP1A2, FERMT3, DNAJB6, MRPL46, BTF3, NKX6-3, IFITM1, TUBA1B, RPS3, ARID3A, LRRC3C,
SYT14, SH3TC2, KCNN3, CLASP2, MORN2, SLC26A1, LRRC41, ATXN7L3, ATG16L1, MEX3B, SOX8, NDUFA3, TMEM184B, LRIG3, ATP5MC1, CLGN, FADD, HELLS, ZNF829, LRWD1, MTFP1, ZFAND2A, ARL6IP1, UBA5, ENY2,
ANO8, GIPC3, TMX4, ABLIM1, ADAMTS3, NPR2, MAP3K2, KAT7, MSLN, FBXO42, PYGL, ITGAV, CABLES1, GIT2, NUDT19, RPS9, CBY1, DPM3, DBNDD1, GLB1L3, PPP6C, TMEM106C, MTCH2, ITCH, PHLDA3,
MAP3K11, PPP4R2, MOAP1, MRPL38, TTYH2, TMC8, RFX3, XPA, AP1AR, AEN, PCTP, TIMM22, SLC25A27, GINS3, ARAF, ANKRD63, TGFB1, TMEM256, SEPTIN8, ERF, MAP3K13, RCAN1, ABHD15, USP48, ZFPM2,
PLEKHM2, CENPQ, CDK1, ATN1, MTA2, PFDN6, MAP2K3, SCNN1A, TCEANC2, RNF43, YWHAB, TXNL4B, CHD1, MRPL10, STT3B, SNAPIN, RPS7, TSPAN1, RBM24, MROH7, LMO2, FAM229A, MEIG1, SIMC1, UCP2,
UCHL3, FAM32A, ZHX1-C8orf76, SPRYD4, MYH9, PPP2R5A, CSDE1, CCDC68, HOXA3, SETD2, ZNF546, KHK, TPM4, TRMT13, PSD4, CCNQ, ZNF324B, GATA6, RTKN2, TXNRD2, ZNF580, GTPBP8, POMK, GUCY2C, C19orf73,
LFNG, WNT10A, CHN1, FBLN5, RAD51D, GTPBP10, EARS2, RAB5C, OSCP1, NDUFA7, ARHGAP4, CETN2, SLC25A21, ANKFN1, RPS4X, TP73, USP24, PRSS41, NR4A2, SGTA, IFFO2, ZNF721, TAF1A, ENPEP, MAP2,
C11orf24, CD93, PPP2R5C, SCAF8, LEMD2, CPD, KDM2A, HMGA2, RHOJ, ERCC6L2, HINT3, KIAA1671, NCBP1, PHC2, ZBED3, MISO1, CC2D1B, PGK1, HSP90AB1, SLC9A2, TMEM106B, SIRT1, PBK, ATP5F1B, TMEM91,
PRMT5, PSD, TAS2R14, SRPK1, ARHGEF18, RBMX, OXR1, ZSCAN31, HDAC8, CLDN34, PMPCB, CADM2, TENT5A, ZSCAN2, TCHP, PLA2G4B, LOC112694756, GSK3A, GPSM1, DRC5, DENND1B, BMAL1, GNL3, C16orf86, IFNGR1,
MCM3AP, VSIR, EXOSC7, ESR2, TUT7, GCLC, MADCAM1, PDCL3, APBA3, ASCL5, SLC25A35, ANO9, VDR, CABLES2, TPO, RASD2, EMILIN1, CUTA, B4GALT4, ABCC9, TRIM44, EIF5A, MAPK12, MAPKAPK5, SRCAP,
TNKS, HPF1, ALDH3A1, CCNG1, DRG2, DPP3, ALDH3B2, MCRIP1, PXDC1, ARSD, TATDN3, TTC12, TTC7B, PHLDB2, TRPC4AP, GLUD2, DGAT2, PALS1, SOX6, FAM227B, COA8, SEPTIN7, TSR1, MRPL57, SPATS2,
TXNIP, ATPAF1, FAM177B, NUF2, KCNN2, CHRAC1, ZNF321P, DENND11, CIB2, GOLGA3, ROM1, SMC5, RUNDC1, TRIM45, CTNNAL1, CHCHD4, BIRC2, FUT1, TMEM41B, SLC46A3, CFL1, RAD51AP1, KCTD12, SLC16A5, PPP2R2C,
TCTN2, ZNF585B, RECQL4, CBX8, GNAS, KCNQ4, PCM1, PKIG, SFN, DNAAF4, FEN1, ACAT1, RGS20, C1D, FPGS, MISFA, TIMCC, BRPF3, IRX4, STYXL1, PSEN2, ETFRF1, CAPN8, CEP170B, UMOD,
GPR17, TTC22, CCDC142, NUCB1, PAK4, HIRA, MEGF6, SMARCA2, GRIN3B, AUP1, DCTN5, AGPAT5, ADGB, SIPA1L3, LOXL4, SERINC2, SERINC3, CLTA, CENPK, UBE2A, GRK5, TMED7, PROM2, CDK8, ULK1,
POLK, MEF2D, STAG3, PEX11G, DHX8, GYPC, SLC52A3, HIGD1A, PI4KB, TBCB, RGS9, SEC61A1, DZIP1, RANGRF, HECTD3, FERMT1, GZF1, MLX, BRIP1, ARHGAP20, H1-4, PUSL1, RFX2, SOD2, SNAP47,
NRP1, SEC23B, FBXO31, PRKAB1, IFT74, EED, ZNF44, HOATZ, SLC27A1, NCR3LG1, CDIN1, ARL5B, SLC45A4, IFNLR1, EPHA10, PARP8, CD37, SRSF3, PDIA5, UBE4A, SPATA16, KIAA0586, STEAP2, FAM110A, LYSMD1,
FRS2, ORAI3, ZNF385B, GRAMD4, IL4R, PAPLN, FRA10AC1, ZNF790, MRPS18A, CSF1, LIG4, GALNT2, RETN, SLC25A32, SOX18, STAT5B, MAGIX, GRB10, MPV17L, EPHX4, KRABD3, ZDHHC6, MKNK2, ZSWIM6, KRTAP21-2,
ZNF835, ZNF664, POLR3F, SETBP1, LRRC8B, KCTD5, INPP5A, SPMIP6, CCNE1, ZNF488, OGDH, NDUFB1, CENPN, NPRL3, GMCL1, ZNF292, RABL3, HECTD4, WDR93, TRAV4, SMCHD1, PDE7A, COMMD1, SLC39A3, SACK1F,
FHIP2B, ERAL1, RNF167, PTGDS, ZNF91, C11orf65, ADAM18, ZNF285, OXCT1, ADARB1, NQO2, SAA2-SAA4, SNRPA, PAAF1, ZNF212, ITPKC, MPP1, XPC, ACOT9, C17orf75, ZFP82, CAMTA2, KLF6, ARHGEF17, IFIH1,
ERLIN2, NEK6, SPMIP4, DHRS3, SMIM19, VIPAS39, P4HB, PRDM10, FBXO16, YJU2B, ZNF260, GMPR2, OGFR, SRGAP2, PLCXD2, STRIP1, ZMYND11, FXR2, DSC3, SCUBE3, SYNE1, WBP1, FBXW2, GXYLT2, PARP3,
ZSCAN1, SLC25A25, GAS2L1, ZNF839, TRAM1L1, BCO1, RASGRP4, UBR4, ABLIM2, SUGCT, GTF2H2C, MAT2B, MYNN, PCGF1, TRIM25, TLE4, POMZP3, CNOT4, TSPAN2, ACKR2, MRPS14, ATP5PO, SMPD3, NELL2, MON1A,
EFHC1, GAMT, GPHRA, PPT2, PDP2, CYP3A7, FBXO30, DNAJC5, HERPUD2, DBN1, TTF1, AASDH, PLG, YTHDC1, SLC6A19, RNF34, PKNOX1, KIAA1328, CNGA4, GEMIN6, KCNN4, C9, ORAI1, SP140L, TNPO2,
GIPC2, INPP1, DNAJC17, OAZ3, RNASE7, PXDN, MARCHF1, MOB4, CPSF3, MRPS25, COQ10B, S100A2, PDCD6IP, DNTTIP1, ZNF239, SCNM1, CHCHD10, METAP1, COMMD3-BMI1, MIGA1, TCEAL1, ZCRB1, PMM1, LSM11, TAF4,
PYGM, ERI3, HPR, NAXE, RFLNA, MMP25, ATG4C, GFI1, SLC9A8, PCGF6, CA8, SH2B3, INPP5J, TMEM255B, LIN54, TLK2, COMMD4, ADM2, FAF2, SYT8, AFF3, DPP7, MRPL53, SNX17, PBLD,
PLAC1, ODF1, RPL3L, RAPGEFL1, EMC2, ARHGAP21, ZNF112, EYA3, PEX39, ATG5, DTL, PDK2, UNK, REEP4, HNRNPR, DECR2, PLCL1, LNX2, MARK1, RAB30, MMUT, LRRC57, EFCAB12, SMC1A, USP19,
ZFAND1, ENC1, ATXN1L, POLA1, PDE12, PSMD14, TPRN, IKZF4, PGM2, TRIM8, ATP9A, FBLN7, PCSK9, PAXIP1, NEURL1B, RMI2, EXOSC8, ARHGAP9, CUL5, ADAMTSL1, TAF5, PRP4K, C1QBP, SIL1, RAMP1,
ABR, SLC25A16, SMARCC2, DNAAF19, TIPIN, ARHGEF37, BRD10, FMR1, SIRT5, NUDT14, RAD18, KLHDC2, POLE, KLHDC8B, AP4M1, BAALC, CEP295, RPL36AL, NCAPH2, WDR45, PAX6, DCUN1D3, UXS1, TRERF1, KMT5C,
TCAIM, MLLT1, CCNDBP1, ASCC2, ZNF41, C8orf76, MIB2, GATA5, GPR162, MAP10, AP1G1, DNAH14, ATG3, PREX2, MOGAT1, CD99, S100A9, PEF1, PYGO1, EEF2KMT, CACNB2, ELAPOR1, GNAI3, MYL11, SWI5,
PANO1, AARSD1, H2BW1, TIGD7, RNASEK-C17orf49, ZC3H4, RAB6A, DYNLT4, PIK3C3, GP6, ZNF519, RNF122, ZFP28, MRPL2, FZD7, LANCL2, RPS16, VPS26C, CRYBG1, ZNF367, COCH, CCNYL1, TAOK2, ARHGAP29, CLN3,
ZUP1, CCDC3, HYOU1, MAP3K8, PGCKA1, WWC2, TM7SF3, DNAJC19, PRKCSH, MINDY1, PXK, RUBCNL, MPHOSPH10, RPL11, KLF16, LRRC37B, KBTBD3, RAB3GAP2, STAP1, NT5M, FSIP1, RAD1, MMS22L, TIMM21, PHLDB1,
SBDS, VPS35, DUSP14, ANKEF1, NKAIN4, USP37, MTMR1, SPAG8, PTPRF, PCDH12, MICALL1, CLPB, PPIB, TP53I13, CA2, ARL6IP4, TRIP6, TAF7, KATNA1, C1orf174, MVB12A, ZNF639, DAGLB, PTPRG, TNIK,
QTGAL, PIF1, GAD1, POLR2E, HRK, ZDHHC7, TMEM39B, TPM2, TCEA2, INTS4, DENND10, ROR1, PCCB, IL11, NOXA1, PRKAA2, SSBP1, RWDD2B, EDNRA, NR4A1, STX2, PLK3, RBM4, CLINT1, SPRY1,
UBL4A, ATP6V0A2, LRIF1, KCNIP3, NCOR2, GATA3, CRTC3, MRS2, EMX1, RAB26, SNRK, CSNK2A1, F2R, PGAP6, MTMR14, SP100, ATP6V1C1, ZSCAN30, XPOT, DESI1, CHST12, GRB7, RNF182, MAST3, MPDU1,
ELAVL1, WAS, SHTN1, TPBGL, CELF2, PKDCC, TMEM179B, EFCAB5, MTX2, SUCLA2, DERL1, ADGRD1, ZCCHC18, ZNF195, UPB1, SDHD, TEAD2, U2AF2, SUN2, FBXO10, SZRD1, SHLD3, SLC26A6, ZFR, MAIP1,
CAMK2N1, MTIF3, CAPN1, FAM174B, LARS1, ADPRS, RNF31, PEX3, CDON, CHCT1, AKAP1, COL25A1, CYP1A1, TCF7, TMEM245, TBX18, ST3GAL4, TRMT61A, ZFP14, BMPR1B, FERD3L, ARV1, KIAA1143, IL12RB1, SLC35E3,
SF3A3, MARCHF5, ANAPC5, STAR, PCDHAC2, TSNAXIP1, WDR83, IL12A, SENP5, ZNF436, OPALIN, FAM110B, PCBP2, ZNF493, OSR2, STX16, ZFP37, TEAD1, RPL30, NHSL3, LIN28B, TUSC1, KLHL7, CMTR2, ZXDC

Transcription factor: ZFX (zinc finger protein X-linked)
